tal1
Danio rerio, FishEnrichr library GO Biological Process 2018

Set type: genes annotated to a Gene Ontology biological process

Genes (53):
- hmgb3a (high mobility group box 3a)
- tfap4 (transcription factor AP-4 (activating enhancer binding protein 4))
- foxa2 (forkhead box A2)
- smarcal1 (SWI/SNF related, matrix associated, actin dependent regulator of chromatin, subfamily a-like 1)
- mybl2a (MYB proto-oncogene like 2a)
- foxd2 (forkhead box D2)
- si:ch73-386h18
- foxa1 (forkhead box A1)
- fosb (FosB proto-oncogene, AP-1 transcription factor subunit)
- dpf2l (D4, zinc and double PHD fingers family 2, like)
- pou5f3 (POU domain, class 5, transcription factor 3)
- wbp2nl (WBP2 N-terminal like)
- si:ch211-132b12
- zgc:173577 (zgc:173577)
- sebox (SEBOX homeobox)
- hmga1b (high mobility group AT-hook 1b)
- myrf (myelin regulatory factor)
- foxa3 (forkhead box A3)
- runx1 (RUNX family transcription factor 1)
- arnt2 (aryl hydrocarbon receptor nuclear translocator 2)
- foxb2 (forkhead box B2)
- ahr2 (aryl hydrocarbon receptor 2)
- crebl2 (cAMP responsive element binding protein like 2)
- tada2b (transcriptional adaptor 2B)
- si:ch211-59d15
- znf1171 (zinc finger protein 1171)
- foxl2a (forkhead box L2a)
- ncoa2 (nuclear receptor coactivator 2)
- si:dkeyp-118b1
- elp3 (elongator acetyltransferase complex subunit 3)
- tada2a (transcriptional adaptor 2A)
- zgc:165514 (zgc:165514)
- mybl2b (MYB proto-oncogene like 2b)
- foxd1 (forkhead box D1)
- ruvbl1 (RuvB-like AAA ATPase 1)
- brca2 (BRCA2 DNA repair associated)
- runx3 (RUNX family transcription factor 3)
- LOC571757
- hmgb1b (high mobility group box 1b)
- kiss1rb (KISS1 receptor b)
- hmgb3b (high mobility group box 3b)
- inpp5ka (inositol polyphosphate-5-phosphatase Ka)
- elp4 (elongator acetyltransferase complex subunit 4)
- sec13 (SEC13 homolog, nuclear pore and COPII coat complex component)
- foxd3 (forkhead box D3)
- waca (WW domain containing adaptor with coiled-coil a)
- wtip (WT1 interacting protein)
- inpp5kb (inositol polyphosphate-5-phosphatase Kb)
- ruvbl2 (RuvB-like AAA ATPase 2)
- znf76 (zinc finger protein 76)
- nfil3 (nuclear factor, interleukin 3 regulated)
- foxd5 (forkhead box D5)
- si:dkeyp-68b7
